Organism: Arabidopsis thaliana
Source: AGRIS AtRegNet

Unconfirmed direct targets, activated, PMID 25265867 (1):
- VND7 (vascular related NAC-domain protein 7)

Transcription factor: TLP5 (AT1G43640)
